Disease: renal fibrosis
Species: Mus musculus
Database: Rat Genome Database disease ontology annotations
Description: A kidney disease that is characterized by progressive detrimental connective tissue deposition of the kidney parenchyma leading to deterioration of renal function.
Identifier: DOID:0050855
Synonyms: kidney fibrosis
Parent terms: is a kidney disease; is a Fibrosis
Child terms with annotated genes: glomerulosclerosis (133); Tubulointerstitial Fibrosis (14); HEPATORENOCARDIAC DEGENERATIVE FIBROSIS (1)
Evidence codes: IDA direct assay; IEP expression pattern; IMP mutant phenotype; ISO sequence orthology

Genes annotated directly (47):
- Ace (angiotensin I converting enzyme): ISO PMID:10504496 | treatment, ISO PMID:10644663
- Adam17 (a disintegrin and metallopeptidase domain 17): ISO PMID:22015440
- Ager (advanced glycosylation end product-specific receptor): IMP PMID:22698914; ISO PMID:22669512 | treatment, ISO PMID:21704028
- Arrb2 (arrestin, beta 2): IEP PMID:28274926
- Bdkrb1 (bradykinin receptor, beta 1): IMP PMID:18809736
- Bmp6 (bone morphogenetic protein 6): severity, IMP PMID:21356359
- Ccl3 (C-C motif chemokine ligand 3): ISO PMID:21370451
- Clu (clusterin): IMP PMID:22052058
- Col3a1 (collagen, type III, alpha 1): IEP PMID:23224993; ISO PMID:20610530
- Cpb2 (carboxypeptidase B2): IMP PMID:17988229
- Crp (C-reactive protein, pentraxin-related): IEP PMID:21383672; ISO PMID:21383672 | onset, ISO PMID:21383672
- Cybb (cytochrome b-245, beta polypeptide): ISO PMID:22568654 | treatment, ISO PMID:22568654
- Cygb (cytoglobin): treatment, ISO PMID:20719976
- Cyp2j6 (cytochrome P450, family 2, subfamily j, polypeptide 6): ISO PMID:22260463
- Cyp2j9 (cytochrome P450, family 2, subfamily j, polypeptide 9): ISO PMID:22260463
- Ece1 (endothelin converting enzyme 1): ISO PMID:11078391
- Ednra (endothelin receptor type A): ISO PMID:11078391
- Eng (endoglin): IEP PMID:15033991; ISO PMID:16440600 | treatment, ISO PMID:15475654
- Epas1 (endothelial PAS domain protein 1): IMP PMID:22299048
- Fn1 (fibronectin 1): IEP PMID:22052058
- Gfer (growth factor, augmenter of liver regeneration): treatment, ISO PMID:24844766
- Havcr1 (hepatitis A virus cellular receptor 1): IEP PMID:22342673
- Ifng (interferon gamma): treatment, ISO PMID:10594787
- Kras (Kras proto-oncogene, GTPase): treatment, ISO PMID:22074740
- Lcn2 (lipocalin 2): IEP PMID:22342673
- Lepr (leptin receptor): disease progression, ISO PMID:27465994
- Lrp1 (low density lipoprotein receptor-related protein 1): IEP PMID:18037995
- Mapk1 (mitogen-activated protein kinase 1): ISO PMID:23698112 | ameliorates, ISO PMID:21530658
- Mir542 (microRNA 542): ISO PMID:32470449
- Mmp1a (matrix metallopeptidase 1a (interstitial collagenase)): ISO PMID:14674437
- Mmp1b (matrix metallopeptidase 1b (interstitial collagenase)): ISO PMID:14674437
- Mmp9 (matrix metallopeptidase 9): ISO PMID:23006043
- Myc (Myc proto-oncogene, bHLH transcription factor): IEP PMID:19297557
- Ncf2 (neutrophil cytosolic factor 2): ISO PMID:22326221 | ameliorates, ISO PMID:22326221
- Nphs1 (nephrosis 1, nephrin): treatment, IEP PMID:24108235
- Nqo1 (NAD(P)H dehydrogenase, quinone 1): treatment, IDA PMID:23056222
- Plau (plasminogen activator, urokinase): IDA PMID:15882265; IMP PMID:19690163
- Ppargc1a (peroxisome proliferative activated receptor, gamma, coactivator 1 alpha): ISO PMID:21784897
- Resp18 (regulated endocrine-specific protein 18): ISO PMID:29570433
- Serpine1 (serine (or cysteine) peptidase inhibitor, clade E, member 1): ISO PMID:26869361 | treatment, ISO PMID:27018336
- Sod2 (superoxide dismutase 2, mitochondrial): IEP PMID:19458120
- Stat6 (signal transducer and activator of transcription 6): ISO PMID:15647835
- Tlr2 (toll-like receptor 2): ISO PMID:22777483
- Tlr4 (toll-like receptor 4): ISO PMID:22777483
- Tnfrsf1a (tumor necrosis factor receptor superfamily, member 1a): IMP PMID:10564241
- Umod (uromodulin): ISO from ClinVar
- Xdh (xanthine dehydrogenase): treatment, ISO PMID:22350467

Shown not to apply (1):
- Ifng : no association, ISO PMID:8289579

Further genes annotated to more specific terms (130):
Tnfrsf1b, Col4a5, Med28, Cfh, Pias1, Pla2g7, Mir193a, Synpo, Rgs2, Itgb3, Itgb4, Lamb2, Pkd1, Nphp1, Nr3c1, Nup107, Smad3, Zmpste24, Fat1, Sgpl1, Plce1, Nphs2, Angpt2, Pmm2, Acta2,
Pcna, Tulp3, Cplane1, Coq2, Pdss2, Vldlr, Shc1, Mme, Ren1, Cep290, Mmp2, Actr3, Tmem63c, Inf2, Ren2, Inpp5e, Cmas, Dgke, Agtr2, Ppp3cb, Plekha7, Eya1, Col4a1, Bbs2, Ccn2,
Lpl, mt-Tl1, Il1b, Shh, Mpv17, Bbs7, Anln, Hadhb, Reg1, Gclm, Rpgrip1l, Hbegf, Cfb, Tnf, Nphp4, Myo9a, Trim8, Col4a4, Gnaq, Agt, Jag1, Slc2a1, Slc38a8, Stat3, C3,
Pparg, Cat, Hspb1, Wt1, Tctn2, Smarcal1, Ccl11, Tgfbi, Esr2, Cubn, Coq8b, Lefty1, Myh10, Sdccag8, Arhgap24, Myo1e, Anxa5, Epo, Actn4, Myh9, Podxl, mt-Ty, Cep120, Spp1, Col1a1,
Cd2ap, Nup93, Agtr1a, Apoe, Nup205, Srgap1, Xpo5, Trpc6, Casp9, Tgfb1, Azgp1, Crb2, Tnfaip2, Pax2, Slc26a3, Fbn1, Cfi, Lipc, Scarb2, Ddx41, Ace2, Nos2, Avil, Lmx1b, Ppp3ca,
Rnls, Hr, Rap1gap, Edn1, Vwf
